Gene set: trunk kidney
Species: Homo sapiens
Database: Harmonizome dataset TISSUES Text-mining Tissue Protein Expression Evidence Scores
Description: The kidney of the channel catfish is completely separated into the head and trunk kidneys. The head kidney is involved in endocrine and hemopoietic functions and the trunk kidney functions primarily as part of the excretory system. (BRENDA Tissue and Enzyme Source Ontology, BTO_0005188)
Set type: tissue
Association: protein-tissue associations from automated text-mining of biomedical literature
Measurement: association by text-mining

Genes (79):
- STT3B (STT3 oligosaccharyltransferase complex catalytic subunit B)
- LEAP2 (liver enriched antimicrobial peptide 2)
- RAB9A (RAB9A, member RAS oncogene family)
- CTSO (cathepsin O)
- C6 (complement C6)
- RAB4B (RAB4B, member RAS oncogene family)
- RAB33A (RAB33A, member RAS oncogene family)
- RAB5C (RAB5C, member RAS oncogene family)
- RAB7A (RAB7A, member RAS oncogene family)
- SPG7 (SPG7 matrix AAA peptidase subunit, paraplegin)
- NOD1 (nucleotide binding oligomerization domain containing 1)
- ISCU (iron-sulfur cluster assembly enzyme)
- NOD2 (nucleotide binding oligomerization domain containing 2)
- NCCRP1 (NCCRP1, F-box associated domain containing)
- RAB11B (RAB11B, member RAS oncogene family)
- RAB4A (RAB4A, member RAS oncogene family)
- NELL2 (neural EGFL like 2)
- RAB43 (RAB43, member RAS oncogene family)
- SCIN (scinderin)
- TLR3 (toll like receptor 3)
- ATP5F1B (ATP synthase F1 subunit beta)
- INTS11 (integrator complex subunit 11)
- NFIL3 (nuclear factor, interleukin 3 regulated)
- NELL1 (neural EGFL like 1)
- PADI2 (peptidyl arginine deiminase 2)
- TLR7 (toll like receptor 7)
- FCN3 (ficolin 3)
- RAB5A (RAB5A, member RAS oncogene family)
- RAB11A (RAB11A, member RAS oncogene family)
- FCN2 (ficolin 2)
- RIPK2 (receptor interacting serine/threonine kinase 2)
- PGLYRP1 (peptidoglycan recognition protein 1)
- CYP11A1 (cytochrome P450 family 11 subfamily A member 1)
- MYD88 (MYD88 innate immune signal transduction adaptor)
- C7 (complement C7)
- AGAP2 (ArfGAP with GTPase domain, ankyrin repeat and PH domain 2)
- TRAF1 (TNF receptor associated factor 1)
- MX2 (MX dynamin like GTPase 2)
- MT2A (metallothionein 2A)
- CYP20A1 (cytochrome P450 family 20 subfamily A member 1)
- AHCY (adenosylhomocysteinase)
- RAB3A (RAB3A, member RAS oncogene family)
- CTSS (cathepsin S)
- KRT1 (keratin 1)
- TLR8 (toll like receptor 8)
- IRF7 (interferon regulatory factor 7)
- BPI (bactericidal permeability increasing protein)
- STC1 (stanniocalcin 1)
- CLEC3A (C-type lectin domain family 3 member A)
- TBP (TATA-box binding protein)
- TLR9 (toll like receptor 9)
- AHR (aryl hydrocarbon receptor)
- PPARD (peroxisome proliferator activated receptor delta)
- RIGI (RNA sensor RIG-I)
- CLEC2B (C-type lectin domain family 2 member B)
- CLEC10A (C-type lectin domain containing 10A)
- CYP2B6 (cytochrome P450 family 2 subfamily B member 6)
- FRY (FRY microtubule binding protein)
- CXCR5 (C-X-C motif chemokine receptor 5)
- YY1 (YY1 transcription factor)
- HSD17B6 (hydroxysteroid 17-beta dehydrogenase 6)
- IRF3 (interferon regulatory factor 3)
- CXCL13 (C-X-C motif chemokine ligand 13)
- NR5A1 (nuclear receptor subfamily 5 group A member 1)
- CXCR1 (C-X-C motif chemokine receptor 1)
- PRRC2A (proline rich coiled-coil 2A)
- P2RX7 (purinergic receptor P2X 7)
- RAG1 (recombination activating 1)
- GSTM2 (glutathione S-transferase mu 2)
- FTL (ferritin light chain)
- CTSK (cathepsin K)
- GSN (gelsolin)
- FTH1 (ferritin heavy chain 1)
- MSTN (myostatin)
- RAG2 (recombination activating 2)
- IDH2 (isocitrate dehydrogenase (NADP(+)) 2)
- CTSL (cathepsin L)
- DNAH8 (dynein axonemal heavy chain 8)
- HAMP (hepcidin antimicrobial peptide)
